# HOXD13 (homeobox D13)

Organism: Homo sapiens
Source: ChEA3 tissue library, urinary
Content: genes co-expressed with the factor in samples of this tissue

Co-expressed genes (300):
ALX4, CSPG5, PARP1, CDC25A, NKX2-5, RNF40, DHFR, CDX2, BRSK2, SLAIN1, NKRF, GATA4, EN2, LBX1, GBX1, ZNF689, NT5C3B, NEUROG2, RAC3, DPYSL5, BARHL2, CDC45, RCC1, EXO1, PITX3,
SSRP1, POU4F1, IGLVIVOR22-1, VAX2, C1QBP, RPS2, DIRAS1, NPAS1, POLA2, PAX3, RFC5, MTHFD1, NCAPD3, MCM10, GEMIN4, TIPIN, SP9, IGF2BP1, SPINK2, MCM2, PRMT5, MRPL37, CRYGD, PDXP, DHX30,
NUP133, RPA2, DLX4, NKX3-2, NUP205, TAF5, COPS3, DLX1, TRAP1, DEAF1, ZNF768, TCOF1, SMOC1, FZD9, LINC02693, UBE2O, CDC7, TARS2, RFC2, MPI, FEN1, CCT3, BIRC5, CCT7, HEY1,
ENTREP3, MPP2, USP39, SNAP47, NKX2-8, HDHD5, WNT10B, AGK, NOP14, NAA10, SYT3, NCAPH, PFAS, CTPS1, RNASEH2A, GLO1, SLC35F1, SLC6A15, CERS1, ABT1, BORA, JPH3, DLX2, SNCB, MCM6,
SCML2, ARHGDIG, CHAF1A, CDT1, NVL, BLM, EFTUD2, PUSL1, GRK6, MCM7, HAND1, CKB, RIMS4, SERBP1, ALKAL1, RANBP1, RRM1, RACK1, DARS2, DIS3, POLR3A, GLA, GINS2, VGLL2, SIX1,
ABCF2, YDJC, FOXRED2, LHX8, NABP2, NAT10, PCGF6, GMNN, PRRT4, DTL, KCNC1, LIN9, NME1, CCT4, INTS14, C9orf40, WDR77, RNF138, USP1, EIF3I, HPRT1, RPS2P55, XRCC6, PPA1, BCOR,
MCM4, NHP2, FOXG1, GABRD, LHX2, PA2G4, POLR3H, CCDC117, C18ORF21, PAICS, SPRTN, NOC2L, IMPDH2, ORC1, CKAP2, PPP1R8, ZWINT, NME4, CILP2, CDC6, MDC1, MYBL2, SENP3, RAD54L, SAAL1,
SNRNP40, SNRPB, TCP1, PDCD2, CCDC140, RADX, MCM3, AARS2, ESS2, SKP2, CENPV, POLR1B, GEMIN5, NOLC1, INTS7, SFXN1, REEP2, KHSRP, MCMBP, EEF2, HOXC11, MRPL12, FARSA, MRM3, DEPDC1,
TEDC2, DCLRE1A, MLST8, PAGR1, UBE2S, PRC1, YARS1, ESPL1, CCDC28A-AS1, BYSL, IPO4, DCTPP1, AMOT, TEX36, DCLRE1B, DDX20, KCNB2, NT5C1A, LARS2, DRG1, AURKB, RRP7A, MAZ, GTPBP3, FBL,
HIRIP3, VPS33A, STIP1, SUPT16H, RP11-251G23.2, NDC1, NCAPG, KIF11, UTP14A, CDC23, CBX2, KATNA1, RDM1, RPRD1A, MYBBP1A, KATNB1, WASF1, MRPS34, RPL36A, SNRPA1, EIF4A3, HDDC3, HROB, TCF24, FTLP12,
WRAP73, KPNB1, NUP188, ILF2, SF3A3, RPS4X, SLIT2, TUBG1, ADAM11, TIMM17B, DNAAF3, PPM1E, ELOVL4, DNAAF5, PIP5K1A, FKBPL, LBR, AGBL5, CSNK1E, RIOK1, GTF3C1, MATK, PPP5C, TRIP13, JMJD4,
PPAN, RPS17, ALYREF, ATAD3A, UBL7, TAF4B, RADIL, DPF1, LTV1, DHX37, SETD1A, C19orf81, TIMM8A, ITPRIPL1, POP7, POLE3, ERCC6L, PMPCA, HSF2, TAF5L, ADISSP, FBXO5, PTF1A, NONO, FANCI
